Organism: Homo sapiens
Source: ChEA3, Enrichr query co-occurrence library
Content: the 300 genes that most often appear with the factor in gene lists submitted for enrichment analysis

Co-occurring genes (298):
PXDN DLEC1 DDR2 EGR1 CDH11 VCAN TCF7L2 LRIG1 IGFBP5 FBN1 COLEC12 EFEMP1 PDGFRA CDH2 LUM EBF1 FGFR1 COL1A1 SFRP2 DCN CCN2 SLIT2 SULF1 ADAMTS1 ZEB2
DPYSL3 CADM1 SULF2 COL5A1 SPARC DPYSL2 MN1 KIT SERPINE2 SERPINF1 DUSP6 FOS MEF2C CCND2 AKAP12 CCDC80 MEIS2 THBS1 COL1A2 COL3A1 CXCL10 AURKB TIMP3 CYP1B1 COL5A2
RUNX1T1 SERPINB8 MMP2 TXNIP TNC PTPRD BHLHE40 ZEB1 CXCR4 PCDHB16 NID2 LOX NREP NFIB FN1 TGFBI FSTL1 COL15A1 SLIT1 GJA1 VIM MFAP4 CPA4 THBS2 SFRP1
FAT4 DDIT4 ZFPM2 CTHRC1 HMCN1 NCOA3 FBLN2 TFPI PRRX1 PLXDC2 BNC2 COL4A1 COL14A1 COL4A2 EPHA4 PCDH18 PLPPR3 ZNF423 MEIS1 IGFBP4 POSTN DCLK1 NR2F1 ZNF608 ETS1
FBN2 PTN NFIA PLPP3 RGS2 EDNRA ENC1 FLRT2 GUCY1A1 PDGFRB SEMA3C IGFBP3 ANXA1 CXCL12 FAT1 CFH ABCA1 COL6A3 LTBP1 PBX1 NRP1 TRIB2 CXXC1 ENPP2 PXMP2
HOOK2 SOX4 PREX1 SPRY1 LEF1 JUN GAS1 ID4 GEM MLF2 ACTA2 LAMA2 ARID5B NPRL3 JAG1 SEMA3A ANTXR2 MECOM LPAR1 PCDH7 COL12A1 EPHA3 SETBP1 PTGS2 GASK1B
PDGFC CCL2 ZFHX4 TGFBR3 RBMS3 LDB2 SDC2 MGP AEBP1 HHAT DACT1 EPAS1 CPXM1 ANTXR1 HTRA1 PHLDA1 PROS1 SLC40A1 SGK1 ANGPT1 VGLL3 TNS1 C1S NR2F2 DACH1
CPE TRPS1 ARL4C NELL2 GAS7 SVEP1 FBLN5 FRMD6 GLI3 SMIM29 LOXL2 OLFML3 ETV1 WNT5A PRICKLE1 ADAMTS5 LHFPL6 MAF ADGRL2 MYLK CELF2 CADPS2 C3 PTX3 LAMA4
PLA2G4A PALLD PRDM1 NCAM1 ROBO1 ABLIM1 EPB41L3 VCAM1 OLFML2B MAFB FBLN1 MATN2 DUSP12 NTRK2 PRKG1 NES BCL11A KDR GPNMB FZD7 EBF3 JAM2 MOXD1 ARHGAP42 BCHE
TAGLN ADGRA2 PDGFD TOX KLF4 MAMDC2 TIMP2 AFF3 NTM CYBRD1 LIMCH1 CITED2 ITM2C AHNAK ACKR3 SERPING1 SELENOP FLNC ID1 NEGR1 ZBTB16 GPC6 ALDH1A1 C1R WLS
CTSK MYC CD36 PDZRN3 TNFRSF19 ZBTB20 PLXNA2 CRISPLD1 PAMR1 ROBO2 CCN1 IGFBP7 OSER1 FST SNAI2 MAP1B ID3 CAV1 MEST EFNB2 THY1 EGR2 DAB2 CELSR1 CHD6
TPM1 COL8A1 RGCC LPL MSRB3 CRIM1 CDH13 TENM2 PRKAR2B SATB1 RCAN2 ANGPTL2 TEK EMP1 LRIG3 FZD9 HEY2 TSHZ2 SPARCL1 TMEM47 PIEZO2 PRKCSH PDE4B

Transcription factor: ZNF521 (zinc finger protein 521)
